Organism: Mus musculus
Source: Mouse Genome Informatics, Mammalian Phenotype annotations of single-gene genotypes

Genes whose perturbation gives this phenotype (30):
- Ano6 (anoctamin 6): Ano6<tm1.2Lyj>/Ano6<tm1.2Lyj> PMID:23021219
- Cd36 (CD36 molecule): Cd36<tm1Mfe>/Cd36<tm1Mfe> PMID:18431509
- F2 (coagulation factor II): F2<tm2Jld>/F2<+> PMID:21436072
- F2rl2 (coagulation factor II thrombin receptor like 2): F2rl2<tm1Cgh>/F2rl2<tm1Cgh> PMID:12384423
- F2rl3 (F2R like thrombin or trypsin receptor 3): F2rl3<tm1.1Cgh>/F2rl3<tm1.1Cgh> PMID:12384423
- Fads2 (fatty acid desaturase 2): Fads2<tm1Wst>/Fads2<tm1Wst> PMID:19172737
- Fermt3 (fermitin family member 3): Fermt3<tm1.1Efp>/Fermt3<tm1.1Efp> PMID:24969775
- Fundc2 (FUN14 domain containing 2): Fundc2<tm1Qim>/Fundc2<tm1Qim> PMID:30576423
- Gas6 (growth arrest specific 6): Gas6<tm1Pec>/Gas6<tm1Pec> PMID:11175853
- Gnaz (guanine nucleotide binding protein, alpha z subunit): Gnaz<tm1Lfb>/Gnaz<tm1Lfb> PMID:10954748
- Gp1bb (glycoprotein Ib, beta polypeptide): Gp1bb<tm1Frla>/Gp1bb<tm1Frla> PMID:17095718; Gp1bb<tm2Frla>/Gp1bb<tm2Frla> PMID:17095718
- Itgb3 (integrin beta 3): Itgb3<tm1Aja>/Itgb3<tm1Aja> PMID:19005179
- Kng1 (kininogen 1): Kng1<tm1Krmc>/Kng1<tm1Krmc> PMID:18000168
- Mertk (MER proto-oncogene tyrosine kinase): Mertk<tm1Lex>/Mertk<tm1Lex> PMID:15130911
- Mfap2 (microfibrillar-associated protein 2): Mfap2<tm1Mech>/Mfap2<tm1Mech> PMID:18281502; Mfap2<tm1Mech>/Mfap2<+> PMID:18281502
- Mink1 (misshapen-like kinase 1 (zebrafish)): Mink1<tm1.2Lgrl>/Mink1<tm1.2Lgrl> PMID:26598717
- Mmrn1 (multimerin 1): Mmrn1<tm1d(EUCOMM)Hmgu>/Mmrn1<tm1d(EUCOMM)Hmgu> PMID:33179420; Mmrn1<tm1d(EUCOMM)Hmgu>/Mmrn1<+> PMID:33179420
- Nbeal2 (neurobeachin-like 2): Nbeal2<tm1Lex>/Nbeal2<tm1Lex> PMID:23863626
- P2ry1 (purinergic receptor P2Y, G-protein coupled 1): P2ry1<tm1Gac>/P2ry1<tm1Gac> PMID:10606627
- P2ry12 (purinergic receptor P2Y, G-protein coupled 12): P2ry12<tm1Pcon>/P2ry12<tm1Pcon> PMID:12897207
- Pf4 (platelet factor 4): Pf4<tm1Mako>/Pf4<tm1Mako> PMID:14764524; Pf4<tm1Mako>/Pf4<+> PMID:14764524
- Pik3c2a (phosphatidylinositol-4-phosphate 3-kinase catalytic subunit type 2 alpha): Pik3c2a<tm1Bvan>/Pik3c2a<+> PMID:26109204
- Pik3cg (phosphatidylinositol-4,5-bisphosphate 3-kinase catalytic subunit gamma): Pik3cg<tm1Dwu>/Pik3cg<tm1Dwu> PMID:15705797
- Ptger3 (prostaglandin E receptor 3 (subtype EP3)): Ptger3<tm1Cof>/Ptger3<tm1Cof> PMID:17242161
- Ptgs1 (prostaglandin-endoperoxide synthase 1): Ptgs1<tm1Fun>/Ptgs1<tm1Fun> PMID:15776109
- Ptgs2 (prostaglandin-endoperoxide synthase 2): Ptgs2<tm1Fun>/Ptgs2<tm1Fun> PMID:16614756
- Rap1b (RAS related protein 1b): Rap1b<tm1Gwht>/Rap1b<tm1Gwht> PMID:15696195
- Scube1 (signal peptide, CUB domain, EGF-like 1): Scube1<tm2.1Rbya>/Scube1<tm2.1Rbya> PMID:24833801
- Tspan18 (tetraspanin 18): Tspan18<tm1Lex>/Tspan18<tm1Lex> PMID:30573509
- Vwf (Von Willebrand factor): Vwf<tm1Wgr>/Vwf<tm1Wgr> PMID:10930441; Vwf<tm1Wgr>/Vwf<tm1Wgr> PMID:18083848; Vwf<tm1.1Geno>/Vwf<tm1.1Geno> PMID:27212476; 2 more

Phenotype: decreased susceptibility to induced thrombosis
decreased frequency, rate or severity of thrombus formation following stimulation of thrombosis by an external agent
Identifier: MP:0031120
Synonyms: increased resistance to induced thrombosis; reduced susceptibility to induced thrombosis
Parent terms: is a abnormal susceptibility to induced thrombosis
